Organism: Rattus norvegicus
Source: Rat Genome Database disease ontology annotations
Evidence codes: IEP expression pattern

Genes annotated directly (1):
- Ptger2 (prostaglandin E receptor 2): IEP PMID:22789984

Further genes annotated to more specific terms (9):
Adipoq, Bglap, Cer1, Esr1, Igfbp3, Lepr, Runx2, S100b, Vdr

Disease: Spinal Injuries
Injuries involving the vertebral column.
Identifier: DOID:9001077
Synonyms: Spinal Injury
Parent terms: is a Back Injuries
Child terms with annotated genes: Spinal Fractures (9)
